neurodevelopmental disorder with hypotonia, poor growth, dysmorphic facies, and agammaglobulinemia
Xenopus laevis, Alliance of Genome Resources disease annotations

A syndrome characterized by early infantile onset of hypotonia, feeding difficulties, poor overall growth, dysmorphic facies, profound developmental delay, and recurrent upper and lower respiratory infections associated with agammaglobulinemia that has material basis in homozygous mutation in the SEL1L gene on chromosome 14q31.

Identifier: DOID:0070812
Synonyms: NEDHGFA
Parent terms: is a autosomal recessive disease; is a agammaglobulinemia; is a Facies; is a Neurodevelopmental Disorders; is a Muscle Hypotonia
Evidence codes: IEA electronic annotation

Associated genes (2):
- sel1l.S (SEL1L adaptor subunit of SYVN1 ubiquitin ligase S homeolog): implicated via orthology, IEA based on SEL1L (Hsa)
- sel1l.L (SEL1L adaptor subunit of SYVN1 ubiquitin ligase L homeolog): implicated via orthology, IEA based on SEL1L (Hsa)
